# CENPB (centromere protein B)

Organism: Homo sapiens
Source: ChEA3 tissue library, urinary
Content: genes co-expressed with the factor in samples of this tissue

Co-expressed genes (300):
ZNF787, DVL1, ABHD17A, CCDC134, DOHH, TAOK2, TMEM238, GIT1, CTDP1, CACTIN, CCDC71, ABCD1, LMTK3, ZBTB47, TSC22D4, MEPCE, EGLN2, NR1H2, VPS18, MPND, ZBTB42, TRAPPC14, FBXL14, NACC1, TIGD5,
KIAA2013, SCAF1, RPS6KA4, IRF2BP1, EVI5L, INTS5, LSM14B, PEX14, HPS6, CLUH, NR2F6, RP11-603B24.2, FRAT1, METRN, CEP170B, WRNIP1, TPRN, HNRNPUL2-BSCL2, SDF4, PEX6, PTPA, ARHGDIA, UAP1L1, RP11-80H5.5, ZNF865,
FBRS, RELL2, ZNF668, SLC27A4, TBL3, CTU1, SBNO2, PAK4, CPLANE2, STK11, REXO1, CCDC9, ADCY9, AC129492.1, FASTK, ZBTB22, CSK, ZNF646, MEX3D, SPTBN4, PRPF19, KIF1C, EPHB4, NBL1, PRR7,
SIRT6, MARK4, TNRC18P2, FBXL19, ZNF524, ZNF282, FKBP8, KLF16, AP2A1, CEBPA, H4C16, SCRIB, ZC3H4, UPF1, MBD3, TLNRD1, CPTP, FBXW5, RGS9BP, PPFIA3, PTGES2, PPP6R1, ZBTB7B, PRKACA, YIPF2,
MYPOP, NDRG3, PRR12, PIP5K1C, PITPNM1, MAP3K10, THAP11, CDR2L, ZBTB7A, PLEKHM2, GIPC1, MAD1L1, GPR137, CTB-159G17.4, TMEM250, JOSD2, INO80B, TESK1, IQSEC2, MICOS10-NBL1, HNRNPLP2, MAP7D1, DDX54, DAGLA, IRF2BPL,
RAB35, ADAT3, WIZ, CCDC61, ZNF574, SUN2, MYO18A, USP19, NUP210P1, ZC3H7B, FAM201B, SHKBP1, RP11-274J2.1, AXIN1, MON1A, TNRC18P3, GNA11, ATG2A, AJM1, CHTF8, RP11-1378G18.1, SETD1B, ZNF513, POLRMT, CIC,
MAP3K11, RNF31, INTS1, OGFR, CLPTM1, GNB2, POLRMTP1, TSSK6, EIF1AD, CORO1B, BORCS6, VPS37C, ATP5PD, AKR1E2, NELFB, MED15, PRMT7, NCOR2, SBF1, SSNA1, PEX10, SPEF1, U2AF2, PARP1P1, PRSS36,
PROB1, SCYL1, RP11-498M14.2, RBM42, ATP13A2, ZMAT5, KCTD17, RABGGTA, KRTAP4-16, BTBD6, CAMSAP3, FXR2, RP11-447H19.1, CTD-2410N18.5, ZNF777, KEAP1, SNX8, CLTB, MRPL20, RNH1, LRRC73, ZNF653, FZR1, MED26, ATG9A,
ATG4D, FOXO4, MFN2, AC127383.1, AC007969.5, ACTN4P1, MARK2, SART1, GJC2, USP5, KLHL21, H4C2, ROM1, RNPEPL1, TRMT61A, SAMD13, NACC2, PIM3, TMUB1, ORMDL3, RAVER1, MED25, MAF1, RAB37, BRPF1,
ZNF837, SLC38A10, AP5B1, EML2, EEFSEC, ABHD8, ZNF579, PFDN6, DNM1P47, ELL, MAP1S, CSNK1G2, PCNX3, ESRRA, PIAS4, SAMD1, GAPDHP1, PRICKLE3, GMEB2, CASTOR2, RABEP2, CCDC85B, ILRUN, PANK4, SNX19P2,
TP53I13, SLC39A3, DGCR2, MOB2, DUX4L25, SHARPIN, DHX16, HSPA8P8, SLC10A3, NCDN, DYNC2I2, PLEKHH3, UBE2SP2, PRRC2A, ZNF319, DUS3L, COMTD1, FBXW4, TRAF7, SHB, GRK2, GOLGA2P9, ZDHHC8, SBF1P1, CHCHD2P6,
ZNF485, RP1-4G17.5, CHEK2P2, TRIM26, FBXO46, IP6K1, HSPBP1, CCDC22, OTUD5, RNF103-CHMP3, CAPN15, ARRDC1, NCLN, ACTR1B, HMOX2, JAG2, UBALD2, NTN3, PACSIN3, PKN1, XAB2, PGAP6, PCIF1, CBX6, KRTAP21-4P
